Organism: Drosophila melanogaster
Source: Gene Ontology annotations
Aspect: cellular component
Evidence codes: IBA biological aspect of ancestor; IDA direct assay

Genes annotated directly (4):
- spdo (sanpodo): located in, IDA PMID:15901829
- Arpc5 (Actin-related protein 2/3 complex, subunit 5): is active in, IBA
- l(2)gl (lethal (2) giant larvae): located in, IDA PMID:10713724
- cpa (capping protein alpha): is active in, IBA

Further genes annotated to more specific terms (36):
Abp1, Actn, alpha-Spec, alphaTub67C, beta-Spec, brp, Bsg, CG30183, CG6891, Cortactin, cpb, Dys, Fife, flr, Git, GMF, Graf, Hip1, Khc, Klp10A, kst, ncd, Rbp, RhoGEF2, RhoGEF4,
Rim, scra, Shrm, Spn, sqh, sti, stnB, Ten-a, Tm1, tum, zip

GO term: cortical cytoskeleton
The portion of the cytoskeleton that lies just beneath the plasma membrane.
Identifier: GO:0030863
Parent terms: is a cytoskeleton; part of cell cortex
Child terms with annotated genes: cortical actin cytoskeleton (25); cortical microtubule cytoskeleton (4); cytoskeleton of presynaptic active zone (8)
